Organism: Homo sapiens
Source: Harmonizome dataset ChEA Transcription Factor Binding Site Profiles (part 1 of 2)
Set type: transcription factor binding site profile
Association: gene-transcription factor binding site profile associations from low-throughput or high-throughput transcription factor functional studies
Measurement: association by data aggregation

Genes (5469):
A4GALT, AAAS, AAK1, AAR2, AASDH, AATF, ABCA13, ABCA15P, ABCA17P, ABCA4, ABCB6, ABCB9, ABCC1, ABCC12, ABCC2, ABCC4, ABCC5, ABCD1, ABCF1, ABCF3, ABCG5, ABHD12, ABHD17A, ABHD17C, ABHD18,
ABHD2, ABHD4, ABHD6, ABI1, ABL1, ABL2, ABLIM1, ABLIM2, ABR, ABRACL, ABTB2, ACACA, ACAD9, ACAN, ACAP2, ACAP3, ACBD6, ACD, ACIN1, ACOT11, ACOT13, ACOT7, ACOX1, ACOX2, ACOX3,
ACP5, ACP7, ACR, ACSBG2, ACSF2, ACSF3, ACSL1, ACSL6, ACSS1, ACTBL2, ACTL6A, ACTL8, ACTN1, ACTN2, ACTN4, ACTR1B, ACTR3, ACTR5, ADA, ADAM10, ADAM11, ADAM12, ADAM23, ADAM30, ADAMTS14,
ADAMTS16, ADAMTS17, ADAMTS3, ADAMTS8, ADAMTSL3, ADAMTSL5, ADAP1, ADAR, ADARB1, ADARB2, ADAT3, ADCK1, ADCK5, ADCY2, ADCY9, ADD1, ADD3, ADGRA3, ADGRB3, ADGRD1, ADGRE3, ADGRF2P, ADGRG1, ADGRG6, ADHFE1,
ADI1, ADIPOR1, ADISSP, ADK, ADM, ADNP, ADNP2, ADORA2A, ADRA2C, ADRM1, ADSL, AEBP1, AEBP2, AFAP1L1, AFF1, AFF3, AFF4, AFG1L, AFG3L2, AFTPH, AGA, AGAP1, AGAP5, AGBL4, AGBL5,
AGER, AGO3, AGO4, AGPAT2, AGPAT3, AGPAT4, AGPAT4-IT1, AGPAT5, AGRN, AGT, AGTPBP1, AGTRAP, AGXT2, AHCY, AHCYL1, AHCYL2, AHI1, AHNAK, AHRR, AHSA2P, AIMP2, AIRIM, AK1, AK2, AK5,
AK7, AK9, AKAP1, AKAP10, AKAP12, AKAP13, AKAP19, AKAP6, AKAP8, AKAP8L, AKAP9, AKNAD1, AKR1A1, AKR7A2P1, AKT3, ALDH1B1, ALDH2, ALDH7A1, ALDH9A1, ALDOA, ALG1, ALG14, ALG5, ALG6, ALG8,
ALG9, ALK, ALKBH2, ALKBH4, ALLC, ALPK3, ALS2, ALX1, AMACR, AMD1, AMDHD1, AMDHD2, AMHR2, AMOTL1, AMOTL2, AMPD2, AMZ1, AMZ2, ANAPC11, ANAPC13, ANAPC16, ANAPC4, ANAPC5, ANGEL1, ANGPT2,
ANGPTL6, ANGPTL7, ANK2, ANK3, ANKH, ANKRD10, ANKRD11, ANKRD12, ANKRD16, ANKRD23, ANKRD26, ANKRD27, ANKRD28, ANKRD30BL, ANKRD33B, ANKRD35, ANKRD37, ANKRD39, ANKRD40, ANKRD42, ANKRD44, ANKRD46, ANKRD50, ANKRD54, ANKRD6,
ANKRD9, ANKS1A, ANKS1B, ANLN, ANO1, ANO6, ANO7, ANO8, ANO9, ANP32A, ANP32B, ANTKMT, ANTXR1, ANTXRL, ANXA13, ANXA2, ANXA4, ANXA5, ANXA9, AOPEP, AOX1, AP1B1, AP1G1, AP1S1, AP1S2,
AP2A2, AP3D1, AP3M2, AP3S1, AP4M1, AP5S1, AP5Z1, APBA1, APBA2, APBB2, APBB3, APC, APC2, APCDD1, APCDD1L, APEX1, APH1B, APIP, APOD, APOL4, APOLD1, APOO, APP, APRT, AQP1,
AQP12A, AQP2, AQP7, ARAP1, ARAP2, ARC, ARF4, ARFGAP1, ARFGAP2, ARFGAP3, ARFGEF2, ARHGAP1, ARHGAP10, ARHGAP12, ARHGAP15, ARHGAP17, ARHGAP18, ARHGAP23, ARHGAP24, ARHGAP25, ARHGAP26, ARHGAP28, ARHGAP31, ARHGAP35, ARHGAP4,
ARHGAP5-AS1, ARHGAP8, ARHGDIA, ARHGEF10, ARHGEF10L, ARHGEF11, ARHGEF18, ARHGEF19, ARHGEF28, ARHGEF3, ARHGEF39, ARHGEF7, ARHGEF9, ARID1A, ARID1B, ARID3B, ARK2N, ARL2, ARL2BP, ARL4A, ARL5A, ARL6, ARL8B, ARMC3, ARMC5,
ARMC6, ARMC8, ARMC9, ARMH3, ARMH4, ARNT2, ARPC1B, ARPC3, ARPC5L, ARRB1, ARRDC2, ARSA, ARSB, ARSG, ARSI, ART3, ARVCF, ASAH1, ASAP1, ASAP2, ASAP3, ASB11, ASB4, ASB9, ASCC2,
ASCL1, ASF1B, ASH1L, ASIP, ASPA, ASPH, ASPNAT, ASPSCR1, ASTE1, ASXL2, ATAD2B, ATAD3A, ATE1, ATF2, ATF4, ATF7, ATF7IP, ATG10, ATG101, ATG13, ATG14, ATG3, ATG4B, ATG7, ATIC,
ATL2, ATM, ATOH8, ATOX1, ATP10A, ATP11A, ATP11AUN, ATP12A, ATP13A3, ATP13A4, ATP1A1, ATP1A1-AS1, ATP1A4, ATP1B3, ATP2B4, ATP5F1E, ATP6AP1, ATP6V0A1, ATP6V0A4, ATP6V0B, ATP6V0C, ATP6V0D1, ATP6V0E1, ATP6V1B2, ATP6V1C1,
ATP6V1D, ATP6V1E1, ATP6V1E2, ATP6V1G1, ATP6V1H, ATP7A, ATP8A2, ATP8B1, ATP8B2, ATP8B4, ATP9A, ATPSCKMT, ATRAID, ATRN, ATRX, ATXN1, ATXN2, ATXN2L, ATXN3, ATXN7, ATXN7L1, AUH, AVEN, AVL9, AVPI1,
AVPR2, AXIN1, AZI2, AZIN1, AZIN2, B3GALT4, B3GALT5, B3GALT6, B3GAT3, B3GNT7, B4GALT3, B4GALT4, B4GALT5, BAALC, BABAM2, BACH1, BACH2, BAG3, BAGE, BAGE2, BAHCC1, BAIAP2, BAIAP3, BANF2, BANP,
BARHL1, BARHL2, BASP1-AS1, BATF3, BAX, BAZ1A, BAZ2B, BBC3, BBS4, BBS5, BBS9, BBX, BCAN, BCAP29, BCAP31, BCAR1, BCAR3, BCAR4, BCAS1, BCAS3, BCAS4, BCKDK, BCL11A, BCL2, BCL2A1,
BCL2L1, BCL2L10, BCL2L13, BCL6, BCL7A, BCL9L, BCLAF3, BCO1, BCOR, BCR, BDH1, BEAN1, BEND3, BEND7, BEST1, BFAR, BFSP2, BHLHE23, BHLHE40, BHLHE41, BICC1, BICD2, BICRA, BID, BIK,
BIN3, BIRC6, BIRC7, BLK, BLM, BLOC1S1, BLOC1S3, BLOC1S4, BLOC1S6, BLTP3A, BLVRA, BLVRB, BMF, BMI1, BMP6, BMP7, BMPR1B, BMS1, BNC2, BNIP2, BNIP3, BNIP3L, BOD1, BOK, BORCS7,
BPHL, BPIFB1, BPTF, BRCA1, BRD1, BRD2, BRD4, BRD9, BRF1, BRI3, BROX, BRSK2, BRWD1, BSG, BTBD10, BTBD6, BTBD8, BTD, BTF3, BTF3L4, BTG4, BTN3A2, BUB3, BZW2, C10orf95,
C11orf24, C11orf71, C11orf91, C12orf42, C12orf71, C12orf76, C15orf61, C17orf100, C17orf67, C19orf12, C19orf44, C19orf48P, C19orf73, C1GALT1, C1orf115, C1orf159, C1orf174, C1orf198, C1orf21, C1orf216, C1QTNF1, C1QTNF2, C1QTNF3, C1QTNF6, C1QTNF7,
C1QTNF8, C20orf173, C20orf96, C22orf31, C2CD3, C2CD4C, C2CD4D, C2orf76, C3orf36, C3P1, C5AR1, C5orf22, C5orf24, C6, C6orf15, C6orf62, C6orf89, C7orf25, C7orf33, C8orf33, C8orf48, C9orf57, C9orf85, CA12, CA14,
CA4, CA5BP1, CA8, CABIN1, CABLES1, CABP7, CACHD1, CACNA1D, CACNA1H, CACNA2D4, CACNG4, CACTIN, CACUL1, CACYBP, CAD, CADM2, CADPS, CADPS2, CALD1, CALM1, CALML6, CALR, CALU, CAMK1, CAMK1G,
CAMK2D, CAMK4, CAMKK1, CAMKMT, CAMLG, CAMTA1, CANX, CAP2, CAPG, CAPN12, CAPN2, CAPN3, CAPN7, CAPRIN1, CAPS, CAPSL, CAPZA2, CAPZB, CARD10, CARD14, CARF, CARM1, CARS1, CASK, CASKIN2,
CASP10, CASQ2, CAST, CAT, CATIP, CATSPERG, CAV1, CBARP, CBFA2T2, CBFA2T3, CBFB, CBLB, CBLN1, CBR4, CBX2, CBX3, CBX4, CBX5, CBX6, CBX8, CBY3, CC2D1B, CC2D2A, CCAR1, CCDC12,
CCDC125, CCDC126, CCDC13, CCDC136, CCDC140, CCDC146, CCDC167, CCDC171, CCDC24, CCDC32, CCDC33, CCDC43, CCDC57, CCDC70, CCDC83, CCDC86, CCDC9, CCDC93, CCDC97, CCL16, CCL17, CCL25, CCN1, CCN3, CCN5,
CCNB1, CCNB1IP1, CCND1, CCNG1, CCNG2, CCNL1, CCNO, CCNP, CCNT1, CCNYL1, CCR4, CCR6, CCS, CCSER1, CCSER2, CCZ1, CD101, CD109, CD164, CD200, CD22, CD244, CD247, CD2BP2, CD300LB,
CD300LD-AS1, CD320, CD44, CD47, CD58, CD59, CD6, CD63, CD68, CD7, CD70, CD74, CD81, CD83, CD8B, CD9, CD99L2, CDADC1, CDC14A, CDC16, CDC25B, CDC42EP3, CDC5L, CDCA4, CDH1,
CDH12, CDH15, CDH17, CDH22, CDH23, CDH3, CDH4, CDH5, CDHR2, CDHR3, CDIP1, CDK15, CDK17, CDK19, CDK20, CDK2AP2, CDK4, CDK5R1, CDK5RAP2, CDK6, CDK7, CDKAL1, CDKN1A, CDKN1B, CDKN2AIP,
CDKN2B-AS1, CDKN2C, CDRT15P1, CDRT4, CDS2, CDV3, CDYL, CEACAM1, CEACAM3, CEBPB, CECR2, CELF2, CELF4, CELF5, CELSR1, CELSR2, CELSR3, CEMIP2, CEMP1, CENPA, CENPB, CENPH, CENPM, CENPP, CEP112,
CEP131, CEP135, CEP162, CEP170B, CEP170P1, CEP250, CEP290, CEP295, CEP43, CEP57, CEP63, CEP68, CEP72, CERK, CERS2, CERS4, CFAP144, CFAP157, CFAP161, CFAP251, CFAP410, CFAP43, CFAP61, CFAP65, CFAP74,
CFAP90, CFAP97, CFAP97D1, CFDP1, CFL2, CFLAR, CFTR, CGGBP1, CGN, CHAC1, CHAF1A, CHCHD10, CHCHD3, CHCHD5, CHCHD6, CHD2, CHD4, CHD5, CHD6, CHD7, CHD9, CHEK2, CHGA, CHGB, CHI3L2,
CHIC1, CHID1, CHKA, CHKB, CHL1, CHM, CHMP1B, CHMP2B, CHMP3, CHMP4A, CHMP4B, CHMP6, CHN1, CHN2, CHP1, CHPT1, CHRDL1, CHRM1, CHRNA1, CHRNA4, CHRNA7, CHRNB3, CHST1, CHST10, CHST11,
CHST3, CHSY1, CHSY3, CIAO2A, CIB1, CIC, CIDEC, CILK1, CIMAP1C, CIMAP3, CIMIP1, CIMIP2C, CIMIP6, CINP, CIPC, CIROZ, CISD2, CISH, CIT, CITED2, CITED4, CIZ1, CKS2, CLASP1, CLASRP,
CLCC1, CLCN4, CLCN5, CLCN6, CLCN7, CLDN14, CLDN18, CLDN20, CLDN22, CLEC16A, CLEC2D, CLEC3B, CLHC1, CLIC4, CLIC5, CLIP1, CLK1, CLK3, CLMP, CLN3, CLN6, CLN8, CLNK, CLPB, CLPS,
CLPSL2, CLPTM1L, CLSTN1, CLSTN2, CLTA, CLTC, CLXN, CLYBL, CMC2, CMKLR2, CMSS1, CMTM3, CMTM4, CMTM7, CMTR2, CNBD1, CNBD2, CNDP1, CNDP2, CNGB3, CNIH1, CNIH3, CNKSR3, CNN3, CNNM2,
CNNM4, CNOT1, CNOT10, CNOT4, CNOT8, CNPY1, CNPY2, CNTF, CNTLN, CNTN1, CNTN6, COA1, COA4, COA7, COA8, COBL, COG1, COL11A2, COL13A1, COL14A1, COL15A1, COL18A1, COL19A1, COL20A1, COL22A1,
COL23A1, COL25A1, COL4A2, COL6A6, COL9A1, COL9A3, COLEC11, COLEC12, COLGALT1, COLGALT2, COMMD1, COMMD10, COMMD3, COMMD4, COMMD5, COMMD8, COMMD9, COMT, COMTD1, COPG1, COPRS, COPS7A, COPS8, COQ10A, COQ7,
CORO1C, CORO2B, CORO7, COTL1, COX14, COX19, COX20, COX5A, COX7A2, COX7A2L, COXFA4, CP, CPB2, CPEB1, CPEB3, CPM, CPNE2, CPNE5, CPNE9, CPOX, CPPED1, CPQ, CPSF4L, CPT1A, CPT1C,
CPVL, CPXM1, CPZ, CRACDL, CRADD, CRB2, CREB3L2, CREBL2, CREBRF, CREG2, CREM, CRHR2, CRIPAK, CRKL, CROCC, CROCCP3, CRP, CRPPA, CRTAC1, CRTC2, CRTC3, CRY1, CRYAA, CRYBG2, CRYGA,
CRYGC, CRYGN, CRYL1, CRYM, CS, CSDC2, CSE1L, CSGALNACT1, CSGALNACT2, CSK, CSMD1, CSMD3, CSNK1A1, CSNK1D, CSNK1E, CSPG4, CSRP2, CST5, CSTB, CSTPP1, CTBP1, CTBP2, CTDSPL, CTIF, CTNNA1,
CTNNAL1, CTNNBL1, CTNND1, CTNND2, CTSB, CTSC, CTSD, CTSF, CTSL, CTSV, CTSZ, CTTN, CTTNBP2, CUBN, CUEDC1, CUEDC2, CUL4A, CUL4B, CUL5, CUTA, CUX1, CUX2, CXADR, CXCL13, CXCL17,
CXCL8, CXCR6, CXXC5, CYB561, CYB561A3, CYB5R2, CYB5R3, CYB5R5, CYC1, CYCS, CYFIP1, CYGB, CYP1A1, CYP20A1, CYP2U1, CYP4F22, CYP4V2, CYREN, CYRIA, CYSTM1, CYTH1, CYTH3, CYTH4, D2HGDH, DAAM1,
DAAM2, DAB1, DAB2, DAB2IP, DACH1, DACT1, DAG1, DAGLB, DAPK1, DAPL1, DAXX, DAZAP1, DBI, DBNL, DBP, DCAF1, DCAF11, DCAF12, DCAF13, DCAF5, DCHS2, DCK, DCLK1, DCLK2, DCLRE1C,
DCT, DCTD, DCTN4, DCTN5, DCUN1D1, DCUN1D4, DCXR, DDAH1, DDB2, DDC, DDIT3, DDIT4, DDR2, DDX10, DDX11, DDX12P, DDX19A, DDX20, DDX39A, DDX3X, DDX4, DDX42, DDX51, DDX54, DDX55,
DDX6, DEDD2, DEFB129, DENND1A, DENND2A, DENND2B, DENND2D, DENND4A, DENND4B, DENND6A, DENR, DEPDC1, DEPDC5, DEPTOR, DERL3, DEXI, DFFA, DGAT2, DGAT2L6, DGCR5, DGCR6, DGKB, DGKG, DGKH, DGLUCY,
DHCR24, DHDDS, DHDH, DHFR2, DHRS13, DHRS2, DHRS3, DHRS4, DHRS4L1, DHRS4L2, DHX29, DHX32, DHX33, DHX35, DHX37, DHX38, DHX40, DHX57, DHX58, DHX9, DIDO1, DIMT1, DIP2B, DIP2C, DIP2C-AS1,
DIPK1A, DIPK1B, DIPK1C, DIPK2A, DIPK2B, DIRAS1, DIRC3, DISC1, DKC1, DKK3, DLC1, DLEU2, DLG1, DLG2, DLGAP1, DLGAP4, DLL3, DLX2, DMD, DMKN, DMXL2, DNAAF2, DNAAF5, DNAAF8, DNAAF9,
DNAH14, DNAH17, DNAH3, DNAI2, DNAJA4, DNAJB1, DNAJB12, DNAJB14, DNAJB6, DNAJC13, DNAJC15, DNAJC16, DNAJC27, DNAJC8, DNAL1, DNAL4, DNASE1, DNER, DNHD1, DNLZ, DNM1P35, DNM2, DNM3, DNMBP, DNMT3A,
DNPH1, DOC2A, DOCK10, DOCK2, DOCK3, DOCK4, DOCK9, DOHH, DOK3, DOK6, DOK7, DOP1B, DPEP1, DPF3, DPH1, DPH3, DPH5, DPM1, DPP7, DPP9, DPY19L2P2, DPY19L4, DPYD, DPYSL2, DPYSL4,
DPYSL5, DR1, DRC10, DRC3, DRC4, DRC9, DRD3, DROSHA, DSCR4, DSCR9, DST, DSTN, DSTYK, DTNB, DTNBP1, DTX1, DTYMK, DUS3L, DUSP1, DUSP12, DUSP15, DUSP16, DUSP22, DUSP28, DUSP3,
DUSP4, DUSP6, DUSP7, DUSP8, DUSP9, DVL2, DVL3, DYM, DYNC1H1, DYNC1I1, DYNC1LI2, DYNC2I2, DYNC2LI1, DYNLL1, DYNLRB1, DYNLT4, DYRK1A, DYSF, E2F1, E2F3, E2F5, E2F6, E2F8, EAPP, EBF1,
EBF3, ECE1, ECE2, ECHDC1, ECHDC3, ECHS1, ECI1, ECPAS, ECSIT, ECT2L, EDA, EDC3, EDN2, EDNRB, EEA1, EEF2, EEF2K, EEFSEC, EEIG1, EEIG2, EEPD1, EFCAB13, EFCAB6, EFCC1, EFEMP1,
EFEMP2, EFHD1, EFHD2, EFL1, EFNA3, EFNA5, EGFL8, EGFR, EGLN2, EGOT, EHD1, EHD4, EHHADH, EHMT2, EI24, EID3, EIF1, EIF2AK3, EIF2B2, EIF2B3, EIF2B5, EIF2S2, EIF3A, EIF3B, EIF3G,
EIF3K, EIF4A2, EIF4A3, EIF4B, EIF4E2, EIF4EBP1, EIF4EBP3, EIF4G1, EIF4H, EIF5A2, EIF5B, EIF6, EIPR1, ELAC1, ELAPOR1, ELAVL3, ELAVL4, ELF3, ELFN1, ELFN2, ELK3, ELK4, ELL, ELMO2, ELMOD3,
ELOVL1, ELOVL4, ELOVL6, EMC2, EMC3, EMC8, EML6, EMP1, EN1, EN2, ENAH, ENDOD1, ENDOU, ENO1, ENO2, ENOPH1, ENOX1, ENTPD6, ENTR1, ENTREP1, ENTREP2, ENTREP3, EP400, EPAS1, EPB41,
EPB41L1, EPB41L2, EPB41L3, EPB41L5, EPC1, EPG5, EPHA3, EPHA5, EPHA6, EPHB3, EPHX4, EPM2A, EPN2, EPOR, EPS15, EPS15L1, EPS8L1, EPS8L2, EPS8L3, ERBB3, ERBIN, ERC1, ERC2, ERCC1, ERCC4,
ERCC6, ERCC6L2, ERF, ERG, ERH, ERICH1, ERLIN1, ERLIN2, ERO1A, ERP27, ERP29, ERRFI1, ERVFRD-1, ESCO1, ESCO2, ESD, ESF1, ESPNP, ESRP2, ESRRA, ETFA, ETNK2, ETS1, ETV1, ETV3,
ETV3L, ETV4, ETV5, ETV6, EVA1A, EVC, EVI5, EVI5L, EVPL, EWSAT1, EWSR1, EXD3, EXOC2, EXOC3-AS1, EXOC4, EXOSC10, EXPH5, EXT1, EXTL1, EYA1, EYA2, EYA3, EYA4, EYS, F2,
F5, FAABTP, FAAP100, FAAP20, FABP3, FABP6, FADD, FADS1, FADS2, FADS3, FAF1, FAH, FAHD1, FAHD2A, FAIM2, FAM117B, FAM120A2P, FAM120B, FAM124A, FAM124B, FAM131A, FAM131C, FAM13A, FAM149A, FAM149B1,
FAM161A, FAM162A, FAM163A, FAM167B, FAM168A, FAM168B, FAM174B, FAM174C, FAM178B, FAM180B, FAM187B, FAM209A, FAM20C, FAM217B, FAM220A, FAM222A, FAM222B, FAM43A, FAM50A, FAM53B, FAM53C, FAM76A, FAM78B, FAM81A, FAM86DP,
FANCA, FANCC, FANCL, FANK1, FARP1, FARP2, FARS2, FARSB, FASN, FASTKD2, FASTKD4, FAT1, FAT2, FAT3, FAXC, FBF1, FBH1, FBLN2, FBLN7, FBN2, FBRS, FBRSL1, FBXL13, FBXL14, FBXL17,
FBXL2, FBXL5, FBXL7, FBXO10, FBXO11, FBXO16, FBXO17, FBXO21, FBXO25, FBXO32, FBXO44, FBXO7, FBXW5, FBXW8, FCGR2A, FCHSD2, FCRL6, FCRLB, FCSK, FDX1, FDX2, FECH, FEM1B, FEN1, FER1L6,
FERMT3, FETUB, FEZ1, FGD1, FGD4, FGD5, FGD6, FGF1, FGF12, FGF13, FGF14, FGFBP3, FGFR4, FGFRL1, FGGY, FGR, FHAD1, FHIP1A, FHIP2A, FHL2, FIBCD1, FIG4, FIGNL1, FIS1, FITM2,
FJX1, FKBP1A, FKBP1AP1, FKBP5, FKBP9, FKBP9P1, FLCN, FLJ41941, FLNB, FLOT2, FLYWCH1, FMN1, FMN2, FMNL2, FMOD, FMR1, FN3K, FNBP1, FNBP1L, FNBP4, FNDC3A, FNDC3B, FNIP1, FNIP2, FNTB,
FOS, FOSB, FOSL2, FOXD1, FOXK1, FOXK2, FOXL2, FOXN3, FOXO3, FOXP2, FOXRED2, FRAT2, FREM2, FRG1, FRMD3, FRMD4A, FRMD4B, FRMD5, FRMD6, FRMPD4, FRRS1, FRS2, FRY, FRYL, FSCB,
FSCN1, FSTL1, FSTL3, FSTL4, FTH1, FTL, FTMT, FTO, FUBP1, FUNDC2, FUS, FUZ, FXYD3, FYB1, FYB2, FYN, FZD4, FZD6, FZD7, G3BP1, G6PC3, GAA, GAB1, GAB2, GAB4,
GABARAP, GABARAPL2, GABBR2, GABRG3, GABRR2, GADD45B, GADL1, GAL, GALE, GALK1, GALK2, GALM, GALNT10, GALNT11, GALNT15, GALNT9, GAN, GANAB, GAPDH, GAR1, GAREM1, GARNL3, GARS1, GART, GAS2,
GAS2L3, GAS6, GAS7, GAS8-AS1, GAST, GATA2, GATA6, GATAD1, GATAD2A, GATB, GATD1, GATD3, GBA1, GBA1LP, GBE1, GBF1, GBP2, GCFC2, GCLC, GCM1, GCN1, GCNT2, GCNT4, GDA, GDF15,
GDNF, GDPD5, GEMIN7, GEMIN8, GET3, GET4, GFM1, GFOD1, GFOD2, GFPT1, GFRA3, GGA1, GGA2, GGCT, GGNBP1, GGT6, GHR, GHRH, GIGYF1, GIGYF2, GINS1, GIPC1, GIT2, GJA3, GJB1,
GJB2, GJC1, GJC3, GK, GKN1, GLB1, GLI1, GLI2, GLIS1, GLMP, GLS, GLT8D1, GLTP, GLUD1, GLUL, GLYR1, GM2A, GMDS, GMEB2, GMFB, GMNN, GMPR, GMPS, GNA11, GNA12,
GNA13, GNA14, GNAI1, GNAI3, GNAL, GNAO1, GNAS, GNAZ, GNB1, GNB1L, GNB2, GNB4, GNG12, GNG2, GNG4, GNG5, GNG7, GNLY, GNPDA1, GNPTAB, GNPTG, GNS, GOLGA1, GOLGA3, GOLGA4,
GOLGA5, GOLGA6A, GOLGA7B, GOLIM4, GOLPH3, GP6, GPAT3, GPAT4, GPATCH2L, GPBP1, GPCPD1, GPD1L, GPHN, GPIHBP1, GPM6A, GPM6B, GPNMB, GPR107, GPR137B, GPR143, GPR146, GPR15, GPR157, GPR158, GPR161,
GPR176, GPR179, GPR3, GPR31, GPR4, GPR68, GPR84, GPR88, GPRC5A, GPRC5B, GPRC5D, GPRIN1, GPRIN3, GPSM2, GPSM3, GPX1, GPX4, GPX6, GRAMD4, GRAP2, GRB10, GREB1, GREB1L, GREM1, GRHL2,
GRHL3, GRIA4, GRIK2, GRIK3, GRIN2A, GRIN2C, GRINA, GRK3, GRK4, GRK5, GRK7, GRM1, GRM5, GRM8, GRN, GRPEL2, GSAP, GSDMA, GSG1, GSG1L, GSK3B, GSN, GSPT1, GSR, GSS,
GSTA3, GSTM4, GSTT2B, GSX1, GTF2A1, GTF2B, GTF2F2, GTF2H1, GTF3A, GTF3C1, GTF3C2, GTF3C4, GTPBP2, GTSE1-DT, GUCD1, GUCY1B2, GUCY2GP, GUF1, GXYLT1, GXYLT2, GYG1, GYG2, GYPC, GZF1, GZMH,
H1-9P, H2AZ2, H2BC21, H3C4, H4C1, H6PD, HABP2, HABP4, HACD1, HACD3, HACL2, HADH, HAGHL, HAO2, HAPSTR1, HAR1B, HAS2, HAUS5, HAUS6, HAUS8, HBEGF, HBP1, HBS1L, HCCAT5, HCFC1R1,
HCG27, HCG4, HCG4B, HCK, HCN2, HDAC11, HDAC2, HDAC4, HDAC5, HDAC8, HDGF, HDHD5, HDHD5-AS1, HDIP1, HECW1, HEG1, HELQ, HELT, HELZ, HELZ2, HEMK2, HERC1, HERC2, HERC5, HERPUD1,
HES1, HEXA-AS1, HEXB, HEXIM1, HEY1, HEY2, HEYL, HHAT, HIBADH, HIBCH, HIF1A, HINFP, HIP1, HIP1R, HIPK2, HIRA, HIRIP3, HIVEP1, HIVEP2, HIVEP3, HK1, HK2, HKDC1, HLA-A, HLA-DPB2,
HLA-G, HLA-H, HLCS, HLF, HM13, HMBOX1, HMCN1, HMG20B, HMGA1, HMGA2, HMGCL, HMGCS1, HMGN2, HMGN3, HMGN4, HMOX1, HMOX2, HNF4A, HNMT, HNRNPAB, HNRNPD, HNRNPDL, HNRNPF, HNRNPH3, HNRNPL,
HNRNPLL, HNRNPU, HNRNPUL1, HOGA1, HOOK2, HORMAD2, HOXA13, HOXA3, HOXA5, HOXB7, HOXC13, HP1BP3, HPCAL1, HPD, HPDL, HPGD, HPS1, HPS3, HPS4, HPSE2, HPX, HR, HRH3, HRH4, HS1BP3,
HS3ST2, HS3ST4, HSBP1L1, HSD11B1L, HSD17B14, HSDL1, HSF2, HSF2BP, HSF4, HSP90AA1, HSP90B3P, HSPA12A, HSPA4, HSPA9, HSPB1, HSPB2, HSPBAP1, HSPD1, HSPG2, HTR2A, HTRA1, HTRA3, HTT, HUS1, HYDIN,
HYKK, HYOU1, IARS1, ICA1, ICA1L, ICAM1, ICE1, ICE2, ID1, ID2, ID3, IDH1, IDH3B, IDI2-AS1, IER2, IER3, IER5, IER5L, IFI16, IFI27, IFI27L2, IFI35, IFI44, IFI44L, IFI6,
IFIT3, IFITM4P, IFNAR1, IFNGR2, IFNK, IFRD1, IFT38, IFT70A, IFT81, IFT88, IGDCC3, IGF1R, IGF2BP2, IGF2BP2-AS1, IGF2BP3, IGF2R, IGFBP7, IGSF11, IGSF3, IGSF6, IGSF8, IKBKB, IL10, IL12RB2, IL16,
IL17D, IL17REL, IL19, IL1RAP, IL22RA2, IL23R, IL24, IL27RA, IL4I1, IL6R, IL7R, ILF3, ILKAP, ILRUN, IMMP2L, IMP3, IMPDH2, INCENP, ING5, INHBC, INKA1, INKA2, INO80, INO80D, INPP4B,
INPP5B, INSC, INSIG1, INSYN1, INTS1, INTS13, INTS3, INTS9, IPO11, IPO13, IPO8, IQCE, IQCK, IQGAP3, IQSEC1, IRF2BP2, IRF2BPL, IRF4, IRF9, IRS1, IRS2, IRX1, IRX4, IRX6, ISCA1,
ISG20, ISG20L2, ISLR2, ISM1, ISOC2, ISY1, ITFG2, ITGA6, ITGA9, ITGAM, ITGB2, ITGB3, ITGB5, ITGB6, ITGB8, ITPA, ITPK1, ITPK1-AS1, ITPKB, ITPR1, ITPR2, ITPR3, ITSN1, ITSN2, IVNS1ABP,
JADE1, JADE2, JAG1, JAG2, JAK1, JAK2, JAKMIP1, JAML, JARID2, JAZF1, JDP2, JMJD7-PLA2G4B, JMY, JOSD1, JPH3, JUN, JUNB, JUND, KANK1, KANK2, KANK4, KANSL1, KANSL1L, KANSL3, KAT2B,
KAT5, KAT6A, KAT6B, KATNB1, KATNIP, KBTBD2, KCMF1, KCNA2, KCNAB1, KCNAB2, KCNB1, KCND3, KCNE4, KCNG3, KCNH1, KCNH3, KCNIP3, KCNJ10, KCNJ16, KCNJ4, KCNN1, KCNN2, KCNN3, KCNQ1, KCNQ1OT1,
KCNQ2, KCNQ5, KCNS3, KCNU1, KCNV2, KCTD14, KCTD17, KCTD5, KDM2B, KDM3B, KDM4B, KDM4C, KDM4E, KDM5B, KDM6A, KDM6B, KHDRBS1, KHDRBS3, KHK, KHSRP, KIAA0040, KIAA0087, KIAA0232, KIAA0825, KIAA0930,
KIAA1549, KIAA1671, KIAA1755, KIAA2013, KIF13A, KIF13B, KIF16B, KIF17, KIF1A, KIF3B, KIF3C, KIF6, KIFC1, KIFC3, KIN, KIRREL1, KIRREL3, KIT, KLC1, KLF10, KLF11, KLF12, KLF14, KLF15, KLF16,
KLF3, KLF4, KLF5, KLF7, KLF9, KLHDC2, KLHDC4, KLHL12, KLHL15, KLHL21, KLHL22, KLHL24, KLHL29, KLHL31, KLHL32, KLHL38, KLHL42, KLHL5, KLHL6, KLHL7, KLK4, KLKP1, KLRG2, KNCN, KPNA1,
KPNA2, KPNA3, KPNA4, KRABD3, KREMEN1, KREMEN2, KRT19, KRT23, KRT77, KRT85, KRTAP19-1, KTI12, KTN1-AS1, KYAT3, L3HYPDH, L3MBTL1, L3MBTL2, LACTB2, LAG3, LAGE3, LAMA1, LAMA2, LAMA3, LAMA5, LAMC1,
LAMC3, LAMP1, LAMP2, LAMP3, LAMTOR1, LAMTOR2, LAMTOR3, LAMTOR4, LAMTOR5, LANCL2, LAPTM4A, LAPTM5, LARGE1, LARP1, LARP4, LARS2, LASP1, LATS2, LBR, LBX2, LCE2A, LCMT1, LCN10, LCORL, LCP2,
LDAH, LDB1, LDB3, LDHA, LDHAL6A, LDHAL6B, LDHD, LDLRAD1, LDLRAD3, LDLRAD4, LDLRAP1, LEAP2, LEF1, LEKR1, LELP1, LEMD2, LEMD3, LEP, LFNG, LGALS3, LGALS3BP, LGI1, LGI3, LGR4, LHB,
LHFPL2, LHFPL3, LHFPL6, LHPP, LHX2, LIG1, LIG3, LIMA1, LIMCH1, LIMD1, LIMD2, LIMK2, LIMS1, LIN52, LIN54, LINC00029, LINC00111, LINC00207, LINC00304, LINC00310, LINC00313, LINC00319, LINC00339, LINC00469, LINC00473,
LINC00475, LINC00479, LINC00518, LINC00520, LINC00589, LINC00696, LINC00852, LINC01465, LINC01554, LINC01588, LINC01599, LINC01816, LINC02381, LINC02860, LINC02872, LINC02902, LINC02913, LINC02915, LINC03042, LINC03147, LINGO1, LINGO2, LINS1, LIPC, LIPG,
LIPT1, LITAF, LMBR1, LMBR1L, LMCD1, LMF1, LMF2, LMLN, LMNA, LMO1, LMOD3, LMTK2, LMTK3, LMX1B, LNPK, LNX2, LOC100126784, LOC100129034, LOC100131496, LOC100132215, LOC100132831, LOC100134368, LOC100268168, LOC100310782, LOC115110,
LOC148709, LOC152225, LOC153684, LOC153910, LOC256880, LOC283856, LOC284023, LOC284798, LOC284837, LOC285692, LOC340357, LOC389765, LOC400794, LOC400927, LOC440173, LOC440461, LOC441204, LOC442293, LOC642852, LOC645752, LOC652276, LOC728613, LOC728743, LOC730668, LOC90784,
LONP1, LONP2, LONRF2, LOX, LOXL1, LOXL4, LPAR1, LPCAT2, LPGAT1, LPIN1, LPIN2, LPIN3, LPL, LPP, LRATD2, LRBA, LRCH1, LRCH3, LRFN4, LRGUK, LRIG1, LRIG2, LRIG3, LRMDA, LRP11,
LRP2, LRP4, LRP5, LRP8, LRPAP1, LRPPRC, LRRC1, LRRC14B, LRRC36, LRRC37A3, LRRC37B, LRRC39, LRRC47, LRRC52, LRRC58, LRRC75B, LRRC8A, LRRC8B, LRRC8D, LRRFIP1, LRRFIP2, LRRK1, LSAMP, LSG1, LSM10,
LSM14A, LSM14B, LSM2, LSM5, LSS, LTAP1, LTBP2, LTBP3, LTBP4, LTBR, LUC7L3, LURAP1L, LY6E-DT, LYPD3, LYPD6B, LYRM2, LYRM7, LYRM9, LYSET, LYSMD3, LYSMD4, LYST, LZIC, LZTFL1, LZTR1,
LZTS1, LZTS2, M6PR, MACC1, MACF1, MACROD1, MACROD2, MAD1L1, MAD2L1BP, MADCAM1, MADD, MAEA, MAFB, MAFF, MAFK, MAGI2, MAGI3, MAL, MALAT1, MALL, MAML2, MAML3, MAMLD1, MAN1A2, MAN1C1,
MAN2A2, MAP1LC3B, MAP1S, MAP2, MAP2K2, MAP2K3, MAP2K5, MAP3K11, MAP3K12, MAP3K14, MAP3K9, MAP4K4, MAP6D1, MAPK1, MAPK12, MAPK13, MAPK3, MAPK4, MAPK6, MAPK8IP3, MAPKAP1, MAPKAPK3, MAPKAPK5, MAPKBP1, MAPRE2,
MAPT, MARCHF10, MARCHF2, MARCHF6, MARCKSL1, MARK3, MARK4, MARVELD2, MASP1, MAST1, MAST2, MAST4, MASTL, MATCAP2, MATN1, MATN4, MATR3, MAU2, MAX, MAZ, MBD1, MBD3, MBD6, MBL1P, MBLAC1,
MBLAC2, MBNL1, MBNL2, MBOAT1, MBP, MBTPS2, MC1R, MC3R, MCAM, MCC, MCCC1, MCCC2, MCF2L, MCF2L2, MCFD2, MCHR1, MCM2, MCOLN1, MCOLN2, MCRIP2, MCU, MCUR1, MDGA1, MDGA2, MDM4,
MDN1, ME3, MECOM, MECP2, MED10, MED11, MED13, MED13L, MED15, MED25, MED26, MED27, MED28, MED9, MEF2C, MEF2D, MEGF10, MEGF11, MEGF6, MEI1, MEIS1, MEIS2, MELTF, MEMO1, MEOX1,
MERTK, MESD, MET, METRNL, METTL16, METTL21A, METTL21C, METTL23, MEX3D, MFAP3L, MFF, MFGE8, MFHAS1, MFSD1, MFSD11, MFSD12, MFSD2A, MGA, MGAT1, MGAT2, MGAT5, MGAT5B, MGC16025, MGC16275, MGLL

Set: MITF-21258399-MELANOMA-HUMAN
Study: PMID:21258399
